Organism: Homo sapiens
Source: Harmonizome dataset DISEASES Text-mining Gene-Disease Association Evidence Scores
Set type: disease
Association: gene-disease associations from automated text-mining of biomedical literature
Measurement: association by text-mining

Genes (55):
ALS2, TARDBP, PLEK, C9orf72, FIG4, UXT, SOD2, ERLIN2, FUS, TNPO1, EEA1, LMNB1, MCF2, UBQLN2, SPAST, PLS1, SIGMAR1, VDAC2, TMEM106B, MNDA, SPART, SPG7, CYFIP2, ADNP, LONP1,
ATXN2, MASP2, SETX, GRIA2, CDK5, TNFRSF11A, SOD1, GPR162, SLC6A3, CRYAA, PNMA2, LAX1, CST3, DES, MSTN, ADCYAP1, ANG, XRCC6, MGAM, MPZ, MUSK, SP1, CALB1, MAPT, PVALB,
FOLH1, HEXA, CYP1A2, CDK1, FLNA

Set: lateral sclerosis
A motor neuron disease characterized by painless but progressive weakness and stiffness of the muscles of the legs. (Human Disease Ontology, DOID_230)
